Gene set: ZNF517
Species: Homo sapiens
Database: Enrichr library BioPlex 2017
Set type: proteins that physically interact with the named protein or belong to its complex
Resource: http://bioplex.hms.harvard.edu/

Genes (25):
- GRN (granulin precursor)
- PPP2R1A (protein phosphatase 2 scaffold subunit Aalpha)
- NDUFAF7 (NADH:ubiquinone oxidoreductase complex assembly factor 7)
- PPP2CA (protein phosphatase 2 catalytic subunit alpha)
- LRP1B (LDL receptor related protein 1B)
- CENPB (centromere protein B)
- ACTBL2 (actin beta like 2)
- LTBP4 (latent transforming growth factor beta binding protein 4)
- SORL1 (sortilin related receptor 1)
- FBLN1 (fibulin 1)
- MICAL1 (microtubule associated monooxygenase, calponin and LIM domain containing 1)
- PTPRG (protein tyrosine phosphatase receptor type G)
- PAG1 (phosphoprotein membrane anchor with glycosphingolipid microdomains 1)
- NPHP3 (nephrocystin 3)
- ERBIN (erbb2 interacting protein)
- KLHL27 (kelch like family member 27)
- RNF41 (ring finger protein 41)
- PPP2R5E (protein phosphatase 2 regulatory subunit B'epsilon)
- TRIM28 (tripartite motif containing 28)
- AHNAK (AHNAK nucleoprotein)
- EFR3A (EFR3 homolog A)
- GNB2 (G protein subunit beta 2)
- UBE2O (ubiquitin conjugating enzyme E2 O)
- NUDT12 (nudix hydrolase 12)
- GGPS1 (geranylgeranyl diphosphate synthase 1)
